Gene set: small cell osteogenic sarcoma
Species: Homo sapiens
Database: Harmonizome dataset DISEASES Text-mining Gene-Disease Association Evidence Scores
Set type: disease
Association: gene-disease associations from automated text-mining of biomedical literature
Measurement: association by text-mining

Genes (24):
- COPS3 (COP9 signalosome subunit 3)
- CCNB3 (cyclin B3)
- CD99 (CD99 molecule (Xg blood group))
- CREB3L1 (cAMP responsive element binding protein 3 like 1)
- DUX4L8 (double homeobox 4 like 8 (pseudogene))
- BCOR (BCL6 corepressor)
- ENO2 (enolase 2)
- DUX4L6 (double homeobox 4 like 6 (pseudogene))
- SPARC (secreted protein acidic and cysteine rich)
- EWSR1 (EWS RNA binding protein 1)
- SYP (synaptophysin)
- IBSP (integrin binding sialoprotein)
- FLI1 (Fli-1 proto-oncogene, ETS transcription factor)
- SOX9 (SRY-box transcription factor 9)
- SCN2A (sodium voltage-gated channel alpha subunit 2)
- LGALS1 (galectin 1)
- BGLAP (bone gamma-carboxyglutamate protein)
- PTPRC (protein tyrosine phosphatase receptor type C)
- B3GAT1 (beta-1,3-glucuronyltransferase 1)
- SPP1 (secreted phosphoprotein 1)
- GFAP (glial fibrillary acidic protein)
- WT1 (WT1 transcription factor)
- PROS1 (protein S)
- MDM2 (MDM2 proto-oncogene)
